# Dermatitis, Allergic Contact

Organism: Homo sapiens
Source: Comparative Toxicogenomics Database

Marker or mechanism genes (67):
- ABCA6 (ATP binding cassette subfamily A member 6): PMID 17374397
- ASRGL1 (asparaginase and isoaspartyl peptidase 1): PMID 16033404
- BCL2 (BCL2 apoptosis regulator): PMID 16033404
- BMP6 (bone morphogenetic protein 6): PMID 17374397
- CALCRL (calcitonin receptor like receptor): PMID 17374397
- CASP8 (caspase 8): PMID 16033404
- CCL19 (C-C motif chemokine ligand 19): PMID 17597826
- CCR2 (C-C motif chemokine receptor 2): PMID 17374397
- CD36 (CD36 molecule (CD36 blood group)): PMID 17374397
- CD3D (CD3 delta subunit of T-cell receptor complex): PMID 17597826
- CIDEC (cell death inducing DFFA like effector c): PMID 17374397
- CISH (cytokine inducible SH2 containing protein): PMID 16033404
- CNTN3 (contactin 3): PMID 17597826
- CREM (cAMP responsive element modulator): PMID 17374397
- CTSC (cathepsin C): PMID 17374397
- CXCL2 (C-X-C motif chemokine ligand 2): PMID 23178550
- CYP1A1 (cytochrome P450 family 1 subfamily A member 1): PMID 11312644, 19022366
- EMB (embigin): PMID 17374397
- ETS2 (ETS proto-oncogene 2, transcription factor): PMID 16033404
- F13A1 (coagulation factor XIII A chain): PMID 17374397
- FCGR3B (Fc gamma receptor IIIb): PMID 16033404
- FGL2 (fibrinogen like 2): PMID 17374397
- FYB1 (FYN binding protein 1): PMID 16033404
- GRK2 (G protein-coupled receptor kinase 2): PMID 16033404
- HSD11B1 (hydroxysteroid 11-beta dehydrogenase 1): PMID 16033404
- IFI30 (IFI30 lysosomal thiol reductase): PMID 17597826
- IFNG (interferon gamma): PMID 11312644, 12484431, 15347381
- IGSF6 (immunoglobulin superfamily member 6): PMID 16033404
- IL10 (interleukin 10): PMID 15347381
- IL18 (interleukin 18): PMID 27585668
- IL1A (interleukin 1 alpha): PMID 23178550
- IL2 (interleukin 2): PMID 11312644, 22245253
- IL2RA (interleukin 2 receptor subunit alpha): PMID 16033404
- IL32 (interleukin 32): PMID 17597826
- IL4 (interleukin 4): PMID 12484431, 21804303
- IL5 (interleukin 5): PMID 15347381
- IPCEF1 (interaction protein for cytohesin exchange factors 1): PMID 17374397
- ITGAM (integrin subunit alpha M): PMID 16033404
- KMO (kynurenine 3-monooxygenase): PMID 16033404
- MEOX1 (mesenchyme homeobox 1): PMID 16033404
- MRC1 (mannose receptor C-type 1): PMID 16033404
- MXD1 (MAX dimerization protein 1): PMID 17374397
- NAMPT (nicotinamide phosphoribosyltransferase): PMID 17374397
- NFE2L2 (NFE2 like bZIP transcription factor 2): PMID 23564646
- NINJ1 (ninjurin 1): PMID 17374397
- NUMA1 (nuclear mitotic apparatus protein 1): PMID 16033404
- PHLDA1 (pleckstrin homology like domain family A member 1): PMID 17374397
- PIM1 (Pim-1 proto-oncogene, serine/threonine kinase): PMID 16033404
- PLAT (plasminogen activator, tissue type): PMID 17374397
- PRDX4 (peroxiredoxin 4): PMID 16033404
- QPCT (glutaminyl-peptide cyclotransferase): PMID 16033404
- RAB32 (RAB32, member RAS oncogene family): PMID 17374397
- RGS1 (regulator of G protein signaling 1): PMID 17374397
- SAT1 (spermidine/spermine N1-acetyltransferase 1): PMID 17374397
- SELE (selectin E): PMID 17597826
- SLC2A3 (solute carrier family 2 member 3): PMID 17374397
- SLC7A5 (solute carrier family 7 member 5): PMID 17374397
- SOCS1 (suppressor of cytokine signaling 1): PMID 16033404
- SOCS2 (suppressor of cytokine signaling 2): PMID 16033404
- SPP1 (secreted phosphoprotein 1): PMID 14555839
- ST6GAL1 (ST6 beta-galactoside alpha-2,6-sialyltransferase 1): PMID 16033404
- STAC (SH3 and cysteine rich domain): PMID 16033404
- TLR7 (toll like receptor 7): PMID 16033404
- TMSB10 (thymosin beta 10): PMID 17597826
- TNF (tumor necrosis factor): PMID 15849067
- TNFAIP6 (TNF alpha induced protein 6): PMID 16033404, 17374397
- UPP1 (uridine phosphorylase 1): PMID 16033404

Identifier: MESH:D017449
